Set: IGR-1
Species: Homo sapiens
Database: Harmonizome dataset COSMIC Cell Line Gene Mutation Profiles
Set type: cell line
Association: gene-cell line associations by mutation of gene in cell line
Measurement: gene mutation by data aggregation

Genes (1495):
ABCA1, ABCA12, ABCB11, ABCB5, ABCC6, ABCF3, ABTB3, ACAD8, ACAN, ACBD5, ACBD6, ACOT11, ACOT7, ACTG1, ACTG2, ADAD1, ADAM18, ADAM21, ADAM22, ADAM28, ADAM29, ADAM32, ADAM7, ADAMTS15, ADAMTS16,
ADAMTS18, ADAMTS20, ADAMTS6, ADAMTS9, ADAMTSL1, ADAMTSL2, ADAMTSL3, ADARB1, ADARB2, ADCY1, ADCY10, ADCY8, ADCYAP1R1, ADGRA2, ADGRB3, ADGRE1, ADGRE3, ADGRG3, ADGRG4, ADGRG7, ADGRL3, ADGRV1, ADH1A, ADHFE1, ADIPOQ,
AFF4, AFG2A, AGAP7P, AGO3, AHI1, AHNAK2, AHR, AK5, AK9, AKAP11, AKAP6, AKR1D1, AKT2, ALAS1, ALDH1A1, ALDH3A2, ALG3, AMER3, AMHR2, AMPD3, ANK3, ANKIB1, ANKLE1, ANKLE2, ANKRD13B,
ANKRD17, ANKRD24, ANKRD28, ANKRD30A, ANKRD30B, ANKRD35, ANKRD62, ANKS1B, ANPEP, ANTXR1, AP2A1, AP3B1, AP3D1, AP4B1, AP4M1, APBB1IP, APLP1, APOB, APOBEC3C, APOBEC3G, APOL3, APOL5, ARAP3, ARFGEF3, ARHGAP12,
ARHGAP32, ARHGAP33, ARHGAP42, ARHGAP8, ARHGEF12, ARHGEF17, ARHGEF18, ARID1A, ARID3A, ARL11, ARRDC5, ARSJ, ASB14, ASB2, ASIC4, ASPM, ASPRV1, ASZ1, ATF7IP2, ATG2B, ATG9B, ATL3, ATP11B, ATP13A2, ATP13A5,
ATP1A2, ATP2A3, ATP2B2, ATP6V0A2, ATP8A1, ATP8B3, ATP8B4, AURKC, AVPR1B, B3GALT1, B3GNT3, BACH2, BAG6, BAHCC1, BASP1, BCAS1, BCL2L12, BCL9L, BEST3, BIN1, BIRC8, BLM, BMP7, BNC1, BPIFB6,
BRAF, BRINP2, BRSK1, BTBD19, BTC, C1QTNF7, C1R, C7, CACNA2D3, CACNB2, CACNB3, CACNG1, CAD, CADM2, CAGE1, CALML5, CAMK1G, CAMSAP2, CAMSAP3, CAND1, CAPN13, CAPS2, CARD11, CARD14, CARF,
CASR, CAV3, CC2D1B, CCAR1, CCDC144A, CCDC150, CCDC28A, CCDC47, CCDC60, CCL22, CCL24, CCRL2, CCSER1, CD163, CD300LG, CD86, CDC40, CDCP1, CDH10, CDH18, CDH23, CDH8, CDK17, CDON, CDSN,
CELSR1, CEMIP2, CENPC, CENPE, CENPS, CEP112, CEP295, CES3, CES5A, CFAP57, CFAP65, CFH, CFHR2, CFI, CGNL1, CHD6, CHD7, CHN1, CHRM1, CHRNA1, CHRNB2, CIAO3, CIMIP4, CIP2A, CIT,
CKAP2, CKM, CLASRP, CLCC1, CLEC10A, CLEC14A, CLEC17A, CLEC18B, CLEC4D, CLEC5A, CLK2, CLTCL1, CLVS2, CMYA5, CNKSR3, CNOT6, CNOT9, CNTN1, CNTN4, CNTNAP2, CNTNAP5, COG5, COG7, COL11A1, COL13A1,
COL14A1, COL16A1, COL17A1, COL1A2, COL20A1, COL25A1, COL28A1, COL3A1, COL4A4, COL4A5, COL5A2, COL5A3, COL6A3, COL8A1, COL9A1, COL9A2, COPS3, COPS7B, CORIN, CORO2B, CORO7, COX5A, CP, CPA5, CPB2,
CPED1, CPNE6, CPNE9, CPS1, CR2, CREB3L3, CREB5, CRTC2, CRYBA4, CRYBG2, CRYBG3, CSE1L, CSMD1, CSMD2, CSMD3, CSPP1, CTAGE1, CTC1, CTNNBL1, CTNND2, CTSV, CUX2, CXCR1, CYLC1, CYLC2,
CYP11B1, CYP2A13, CYP2A7P1, CYP2C19, CYP2C8, CYP2C9, CYP39A1, CYP3A4, CYP3A5, CYP4A11, CYP4A22, CYP4X1, CYP51A1, DAB1, DACT2, DACT3, DAO, DAXX, DBF4B, DBX1, DCAF12L2, DCAF17, DCC, DCHS2, DCLRE1C,
DCST1, DCST2, DDX27, DDX43, DEFB116, DEFB125, DEPDC5, DEPTOR, DGKB, DGKE, DHRS2, DHRS7C, DIAPH2, DKK2, DKKL1, DLG4, DNAH1, DNAH10, DNAH11, DNAH14, DNAH17, DNAH2, DNAH3, DNAH5, DNAH6,
DNAH7, DNAJB7, DNM1L, DNM2, DNMT1, DNTT, DOCK10, DOCK2, DOK5, DPP3, DPP6, DPYD, DPYS, DRC1, DRC5, DRG2, DSC1, DSC2, DSG3, DSG4, DSP, DSTYK, DTHD1, DTNA, DTX3L,
DUOX1, DUOX2, DVL2, DYNC1H1, DYNC2H1, DZIP3, EAF2, EBPL, ECE2, ECH1, ECPAS, EDAR, EDIL3, EFCAB10, EFHB, EFR3B, EGFR, EHD2, EIF1AD, EIF3D, ELAPOR2, ELOA2, ELOA3P, ELP5, EMC8,
EML1, EML4, ENDOD1, ENPEP, ENPP3, ENPP4, ENTPD6, EOGT, EP400, EPB41L4A, EPHA1, EPHA7, EPHB6, EPN1, EPO, ERBB4, ERBIN, ERCC2, ERI2, ESRRG, ESYT3, ETFA, ETS1, EVPL, EXOC3L4,
EYS, EZH2, FAIM2, FAM110C, FAM133A, FAM135B, FAM153B, FAM170A, FAM181A, FAM47E, FANCA, FAT1, FAT3, FAT4, FBF1, FBLN1, FBLN2, FBN3, FBXL13, FBXO16, FBXW12, FCGBP, FCN3, FCRL5, FER,
FETUB, FGB, FGL1, FGL2, FGR, FHAD1, FILIP1L, FKBP1C, FKBP5, FLNB, FLRT2, FLT3, FLVCR2, FMN1, FMN2, FMO6P, FNDC1, FOXA2, FOXD4, FOXL1, FOXN1, FRA10AC1, FRAS1, FREM1, FRG1,
FRG2C, FRMD4A, FSHR, FSTL4, FTMT, FUT9, GAB3, GABRA3, GABRB1, GABRB3, GAK, GALNT6, GALNTL6, GARIN1B, GC, GCC2, GCK, GFRA2, GFRAL, GGA2, GIGYF2, GIMAP4, GIMAP8, GIT2, GJB3,
GLIS3, GLP1R, GLYATL2, GNAS, GNB3, GOLGB1, GPHB5, GPM6A, GPR119, GPR12, GPR148, GPR176, GPR180, GPRC5A, GPT, GRAMD2A, GRIA1, GRIA3, GRID2, GRIK2, GRIK3, GRIK4, GRIN2A, GRINA, GRIP2,
GRM1, GRM2, GRM3, GRM5, GSTM5, GTF2F1, GTF2H4, GTF2I, GTSF1, GUCY2D, GVQW1, H2BW1, H3C2, H4C2, HAO2, HARS1, HASPIN, HCFC1, HCRTR2, HECW2, HERC3, HGD, HHIPL2, HIRA, HIVEP3,
HLA-DRB1, HMCN1, HMGB1P1, HMGCS2, HNRNPCL1, HOXC6, HOXD3, HPX, HS1BP3, HS3ST4, HSD11B1, HSPA2, HTR3D, HUWE1, HYDIN, ICAM1, ICOSLG, IDO1, IFNA6, IFNGR1, IFRD2, IFT22, IFT70A, IGSF1, IGSF10,
IGSF9, IL12A, IL13RA2, IL36G, IL36R, IL37, IMPG1, INKA2, INO80D, INPP5F, IQCF2, IQSEC1, IRAG2, IREB2, IRF8, ITGAD, ITGAM, ITGAX, ITGB6, ITIH2, ITPR2, ITPR3, JARID2, JAZF1, JCAD,
JMY, KALRN, KAZN, KBTBD8, KCNA2, KCNA5, KCNAB1, KCNB2, KCND2, KCNH1, KCNH3, KCNH7, KCNH8, KCNJ4, KCNMB2, KCNV1, KHDC1L, KHDRBS2, KIAA0825, KIAA1755, KIF5C, KIR2DL3, KIR2DL4, KIR3DL1, KIR3DL3,
KIRREL2, KLHDC7A, KLHL1, KLHL14, KLHL26, KLHL30, KLK14, KLK7, KMT2C, KNG1, KPNA4, KRT12, KRT20, KRT25, KRT73, KRT85, KRTAP4-3, KRTAP5-10, KSR2, L3MBTL1, LAMA2, LAMB2, LAMB3, LAMC1, LAMC2,
LANCL2, LARS1, LCAT, LEFTY1, LEMD1, LETM1, LGALS12, LHFPL5, LILRA4, LILRB1, LILRB5, LIMK1, LMO7, LNPEP, LPA, LPP, LRAT, LRBA, LRP2, LRRC1, LRRC17, LRRC43, LRRC53, LRRC7, LRRK1,
LRRN2, LTBP1, LYSMD3, MACC1, MAGEA12, MAGEB18, MAGEB5, MAGEB6, MAGED1, MAGI1, MAGI2, MAN1A1, MAN1A2, MAP1A, MAP2, MAP2K2, MAP2K4, MAP3K15, MAP3K21, MAP4, MAP4K4, MAP7, MAPK8IP1, MARCHF2, MARCO,
MARF1, MASP2, MAST3, MAT2B, MCHR2, MCM3AP, MCOLN2, MDC1, MDGA1, ME3, MED10, MED14, MEGF6, MEGF9, MEI1, MELTF, METTL23, MFHAS1, MGAM, MIA2, MIB1, MICAL2, MIER1, MINDY1, MKRN3,
MLH1, MMP10, MMP2, MMS22L, MPO, MPP7, MRAP2, MRGPRX4, MRO, MROH2A, MROH2B, MRPL35, MRPS2, MS4A3, MS4A4E, MS4A5, MSGN1, MSLNL, MSR1, MST1R, MTCL1, MTMR8, MTTP, MTUS2, MUC12,
MUC16, MUC17, MUC4, MXRA5, MYADM, MYCBPAP, MYH13, MYH14, MYH15, MYH2, MYH3, MYH4, MYH6, MYH7, MYH8, MYL5, MYLK, MYLK3, MYO15A, MYO18B, MYO1F, MYOCD, MYOM3, MYRIP, NACA,
NALCN, NAP1L5, NBPF10, NCAN, NCF2, NCKAP1L, NCKAP5L, NCSTN, NEB, NEUROD4, NFATC4, NFE2L2, NFRKB, NGEF, NHSL1, NIBAN1, NISCH, NKD2, NLRP14, NLRP2, NLRP5, NMNAT3, NOBOX, NOL4, NOM1,
NOS3, NOTCH3, NOVA1, NPAS4, NPC1L1, NPHS1, NPY2R, NPY4R, NPY5R, NR4A3, NRCAM, NRG1, NRP2, NRSN2, NRXN2, NRXN3, NT5DC1, NT5DC2, NTRK1, NUDC, NUP98, NXF5, NXPE4, NYNRIN, OAS1,
OCIAD1, ODAD2, ODAD4, ODF1, OPLAH, OPN1LW, OPN4, OR10H2, OR10H4, OR10J5, OR10X1, OR11H6, OR13C8, OR13D1, OR1A1, OR1C1, OR1G1, OR1M1, OR1S1, OR2A2, OR2A4, OR2C3, OR2G3, OR2L3, OR2M2,
OR2M5, OR2T2, OR3A1, OR4A16, OR4C12, OR4C15, OR4C5, OR4D1, OR4D2, OR4D5, OR4F15, OR4K5, OR4L1, OR4M1, OR4M2, OR4X1, OR52N2, OR52N4, OR5A1, OR5B2, OR5D16, OR5V1, OR5W2, OR6C6, OR6K6,
OR6N2, OR6Y1, OR8B2, OR8J1, OR8K3, OR8U3, ORC1, OTOG, OTOGL, OTOP2, OTUD7A, OTX2, OXA1L, P2RX4, P2RY1, P2RY12, PACS2, PACSIN2, PALD1, PALMD, PAN2, PANX1, PAPLN, PAPPA2, PAPSS2,
PARP8, PARP9, PATL1, PBRM1, PCDH1, PCDH11X, PCDH11Y, PCDH12, PCDH18, PCDHA1, PCDHA11, PCDHA13, PCDHA6, PCDHAC1, PCDHB1, PCDHB11, PCDHB5, PCDHB7, PCDHB8, PCDHGB2, PCED1B, PCLO, PCNX3, PCSK1, PCSK6,
PCTP, PDCD10, PDE1C, PDE4DIP, PDE6B, PDE6D, PDE8B, PDGFC, PDXDC1, PDYN, PEAK1, PER3, PEX11G, PFAS, PGBD1, PGBD4, PGF, PGM3, PHF24, PHF3, PHLDB2, PHOX2B, PHYKPL, PI16, PIAS1,
PIK3C2G, PIK3CG, PIK3R5, PIRT, PITPNM1, PITPNM3, PIWIL1, PKD1L1, PKDCC, PKHD1, PKHD1L1, PKP1, PKP2, PLA2G4A, PLAA, PLAG1, PLG, PLIN4, PLXNA1, PLXNB1, PLXNC1, PLXND1, PMS2P3, PNLIPRP1, PNMA8B,
PODN, POFUT2, POGLUT1, POLR1A, POTEC, POTEF, POU5F1B, PPFIA4, PPIF, PPL, PPP2R2B, PPP4R4, PRAMEF1, PRAMEF10, PRAMEF12, PRDM2, PRDM9, PREPL, PREX1, PREX2, PRICKLE2, PRKCE, PRKDC, PRKG1, PRLR,
PRNT, PROKR2, PROM2, PRORP, PRPS1L1, PRR21, PRR5-ARHGAP8, PRRC2A, PRSS1, PRSS3, PRSS35, PRSS42P, PSG3, PSG9, PSMB8, PTK6, PTPN23, PTPRB, PTPRD, PTPRK, PTPRR, PTPRT, PUM2, PUS7, PVR,
PWWP2B, PXDN, PXDNL, QTGAL, QTRT1, R3HCC1L, RAB14, RAC1, RAD21L1, RAG1, RAI1, RALGAPA1, RALYL, RANBP3L, RAPGEF3, RASGEF1C, RASGRF1, RASGRF2, RB1CC1, RBBP4, RBM23, RBM34, RBM46, RBP1, RBP3,
RCBTB2, RCSD1, RDH8, RELA, RELCH, RELN, RERGL, RFLNB, RFX6, RGPD3, RGPD4, RGS13, RGS7, RHAG, RHOH, RIMBP2, RIMS1, RIPOR2, RIPOR3, RLF, RNASE13, RNF128, RNF145, RNF169, RNF17,
RNF207, RNF217, ROBO1, ROBO2, ROR1, ROS1, RP1, RP1L1, RPE65, RPGRIP1L, RPP40, RPS8, RRBP1, RRP12, RSPO1, RSPO4, RTL1, RTL3, RTN1, RTN2, RTN4RL1, RYR1, RYR2, RYR3, SACK1B,
SACS, SALL3, SARS1, SCAMP2, SCAMP5, SCARA3, SCG3, SCGB3A1, SCN11A, SCN2A, SCN4A, SCN5A, SCN7A, SCRN2, SDK1, SDR16C5, SDS, SEC16B, SEC24B, SELE, SELENOI, SELL, SEMA3D, SEMA3G, SEMA5A,
SEMA6C, SEMA6D, SEPTIN8, SERPINA12, SERPINA4, SERPINB3, SETD5, SETX, SFXN1, SGSM1, SH3PXD2B, SHC2, SHISA9, SHKBP1, SHPRH, SHROOM2, SHROOM4, SI, SIGLEC10, SIGLEC12, SIGLEC14, SIPA1, SIVA1, SKP1, SLAIN2,
SLC10A2, SLC10A4, SLC10A6, SLC12A1, SLC12A6, SLC12A7, SLC15A5, SLC22A2, SLC23A1, SLC24A2, SLC24A3, SLC25A14, SLC25A53, SLC26A2, SLC26A4, SLC26A6, SLC34A3, SLC35F1, SLC37A4, SLC38A2, SLC39A10, SLC39A7, SLC3A2, SLC44A2, SLC45A2,
SLC4A9, SLC5A7, SLC6A12, SLC6A14, SLC7A9, SLC8A3, SLC9A4, SLC9A7, SLC9D1, SLCO1B3, SLCO1B7, SLCO2B1, SLF1, SLFN11, SLIT2, SLITRK1, SLITRK3, SLITRK5, SLITRK6, SMARCA1, SMC1B, SMTNL1, SMYD3, SNAP91, SNAPC4,
SOBP, SORCS3, SORL1, SP140L, SPAG17, SPAG6, SPAG8, SPANXN3, SPATA12, SPATA17, SPATC1, SPATS2, SPEG, SPOCK3, SPRR1B, SPTA1, SPTB, SRCIN1, SSTR5, SSX7, ST18, ST6GAL2, ST8SIA4, STAB2, STAC,
STAC2, STAR, STAT2, STEAP1B, STEAP4, STON2, STS, STT3B, SULF2, SULT2A1, SULT6B1, SUN5, SUPT4H1, SUSD1, SV2A, SVEP1, SYCE1, SYCP1, SYNDIG1L, SYNE1, TAAR2, TACC1, TACC2, TACR2, TACR3,
TADA3, TAF1, TAF1C, TAF1L, TAF2, TAF3, TAFA4, TANC1, TAP2, TBC1D10C, TBC1D21, TBC1D22B, TBC1D8, TBL3, TBP, TBX10, TBX15, TBXAS1, TCERG1, TCERG1L, TCF12, TCL1B, TCOF1, TDG, TDRD10,
TECPR1, TECRL, TECTA, TEK, TEKT5, TENM1, TENM2, TENM4, TERT, TEX15, TEX35, TFR2, TGFBR1, TGFBRAP1, TGIF2LX, TGM1, THAP10, THEMIS, THRAP3, THSD4, THSD7A, THSD7B, TIE1, TIGIT, TIMELESS,
TKTL2, TLE2, TLE3, TLL1, TLR5, TLR8, TMCO5A, TMED8, TMEM131, TMEM131L, TMEM132B, TMEM200A, TMEM255A, TMEM39A, TMEM82, TMEM87A, TMPRSS11B, TMPRSS9, TMTC3, TNFRSF9, TNS3, TOM1, TONSL, TOX, TP53AIP1,
TPK1, TPO, TPR, TPRKB, TPSB2, TPSD1, TRAF5, TRAPPC9, TRBV25OR9-2, TRHDE, TRIM16L, TRIM25, TRIM41, TRIM42, TRIM51, TRIM58, TRPC4, TRPV1, TSHB, TSPAN2, TSPAN32, TSPOAP1, TSPYL2, TTBK2, TTC28,
TTC29, TTF2, TTI1, TTL, TTLL10, TTLL13, TTLL3, TTLL9, TTN, TUBA3C, TUBA3D, TUBA3E, TUBG2, TUBGCP4, TUBGCP5, TXLNB, TYR, UBE4A, UBN2, UBR3, UCKL1, UGT1A1, UGT1A10, UGT1A3, UGT1A4,
UGT1A5, UGT1A6, UGT1A7, UGT1A8, UGT1A9, UGT2B28, UGT3A2, UNC13B, UNC13C, UNC5D, UNC79, UPK3B, USH1C, USH1G, USH2A, USP4, USP47, USP5, UXS1, VANGL1, VAPA, VARS1, VAT1L, VAV1, VEGFC,
VEPH1, VILL, VIT, VPS13C, VPS53, VSIG4, VSTM1, VWA3B, VWA5A, VWA8, VWDE, WDR64, WDR72, WDR87, WEE2, WLS, WSCD1, WWP1, XDH, XIRP1, XIRP2, XKR3, XKR8, XPO6, XRN1,
YLPM1, ZAR1L, ZBTB11, ZBTB24, ZBTB38, ZBTB40, ZBTB7C, ZC3H18, ZDBF2, ZDHHC2, ZEB1, ZFHX4, ZFP42, ZFYVE16, ZFYVE26, ZHX3, ZMAT3, ZMAT4, ZMYND11, ZNF10, ZNF135, ZNF142, ZNF16, ZNF227, ZNF235,
ZNF239, ZNF251, ZNF253, ZNF256, ZNF277, ZNF28, ZNF318, ZNF335, ZNF337, ZNF366, ZNF395, ZNF398, ZNF426, ZNF43, ZNF432, ZNF44, ZNF471, ZNF492, ZNF513, ZNF532, ZNF536, ZNF560, ZNF594, ZNF615, ZNF619,
ZNF623, ZNF648, ZNF654, ZNF667, ZNF678, ZNF711, ZNF716, ZNF725P, ZNF77, ZNF831, ZNF836, ZNF844, ZNF875, ZNF98, ZSCAN20, ZSCAN4, ZSCAN5A, ZSCAN5C, ZSCAN9, ZZZ3
